dilated cardiomyopathy
Xenopus laevis, Alliance of Genome Resources disease annotations

An intrinsic cardiomyopathy that is characterized by an an enlarged heart and damage to the myocardium causing the heart to pump blood inefficiently.

Identifier: DOID:12930
Synonyms: congestive cardiomyopathies; congestive cardiomyopathy; dilated cardiomyopathies; LEFT VENTRICULAR DILATATION
Parent terms: is a intrinsic cardiomyopathy; is a Cardiomegaly
Child terms with annotated genes: dilated cardiomyopathy 3C (2); dilated cardiomyopathy 2C (1); dilated cardiomyopathy 2D (2); dilated cardiomyopathy 2E (2); dilated cardiomyopathy 2F (2); dilated cardiomyopathy 2G (2); Carvajal syndrome (2); 3-methylglutaconic aciduria type 5 (1); hypertrophic cardiomyopathy 25 (2); dilated cardiomyopathy 1C (2); dilated cardiomyopathy 1CC (2); dilated cardiomyopathy 1A (2); dilated cardiomyopathy 1D (1); dilated cardiomyopathy 1V (2); dilated cardiomyopathy 1AA (2); dilated cardiomyopathy 1H (7); dilated cardiomyopathy 1I (4); dilated cardiomyopathy 1NN (2); dilated cardiomyopathy 1E (2); dilated cardiomyopathy 1Z (2); dilated cardiomyopathy 1GG (2); dilated cardiomyopathy 1L (2); dilated cardiomyopathy 1JJ (2); dilated cardiomyopathy 1P (2); dilated cardiomyopathy 1J (1); dilated cardiomyopathy 2B (1); dilated cardiomyopathy 1B (1); dilated cardiomyopathy 1X (1); dilated cardiomyopathy 1KK (2); dilated cardiomyopathy 1W (1); dilated cardiomyopathy 1DD (2); dilated cardiomyopathy 1HH (2); dilated cardiomyopathy 1M (1); dilated cardiomyopathy 1II (2); dilated cardiomyopathy 1EE (2); dilated cardiomyopathy 1U (2); dilated cardiomyopathy 1R (2); dilated cardiomyopathy 1Y (2); dilated cardiomyopathy 1BB (2); dilated cardiomyopathy 1FF (2); dilated cardiomyopathy 2A (2); dilated cardiomyopathy-hypergonadotropic hypogonadism syndrome (2); Dilated Cardiomyopathy with Left Ventricular Noncompaction (4)
Evidence codes: IEA electronic annotation

Associated genes (192):
- ace.L: implicated via orthology, IEA based on ACE (Hsa)
- actc1.L (actin, alpha, cardiac muscle 1 L homeolog): implicated via orthology, IEA based on ACTC1 (Hsa)
- actc1.S: implicated via orthology, IEA based on ACTC1 (Hsa)
- agt.L: implicated via orthology, IEA based on AGT (Hsa)
- agt.S: implicated via orthology, IEA based on AGT (Hsa)
- agtr2.L: marker via orthology, IEA based on AGTR2 (Hsa)
- ankrd1.L: implicated via orthology, IEA based on ANKRD1 (Hsa)
- ankrd1.S (ankyrin repeat domain 1 (cardiac muscle) S homeolog): implicated via orthology, IEA based on ANKRD1 (Hsa)
- apoe.L: implicated via orthology, IEA based on APOE (Hsa)
- apoe.S: implicated via orthology, IEA based on APOE (Hsa)
- cacnb4.L: implicated via orthology, IEA based on CACNB4 (Hsa)
- cacnb4.S: implicated via orthology, IEA based on CACNB4 (Hsa)
- cacng8.L: marker via orthology, IEA based on CACNG8 (Hsa)
- cacng8.S (calcium channel, voltage-dependent, gamma subunit 8 S homeolog): marker via orthology, IEA based on CACNG8 (Hsa)
- cap2.L (cyclase associated actin cytoskeleton regulatory protein 2 L homeolog): implicated via orthology, IEA based on CAP2 (Hsa)
- cap2.S (cyclase associated actin cytoskeleton regulatory protein 2 S homeolog): implicated via orthology, IEA based on CAP2 (Hsa)
- cat.2.L: marker via orthology, IEA based on CAT (Hsa)
- cat.2.S: marker via orthology, IEA based on CAT (Hsa)
- cat.3.L: marker via orthology, IEA based on CAT (Hsa)
- cat.3.S: marker via orthology, IEA based on CAT (Hsa)
- cat.L: marker via orthology, IEA based on CAT (Hsa)
- cd40.L: marker via orthology, IEA based on CD40 (Hsa)
- cd40.S: marker via orthology, IEA based on CD40 (Hsa)
- cdk8.L: implicated via orthology, IEA based on CDK8 (Hsa)
- cdk8.S: implicated via orthology, IEA based on CDK8 (Hsa)
- celf4.L: implicated via orthology, IEA based on CELF4 (Hsa)
- celf4.S: implicated via orthology, IEA based on CELF4 (Hsa)
- col16a1.L: marker via orthology, IEA based on COL16A1 (Hsa)
- col16a1.S: marker via orthology, IEA based on COL16A1 (Hsa)
- col1a2.L (collagen type I alpha 2 L homeolog): marker via orthology, IEA based on COL1A2 (Hsa)
- col1a2.S: marker via orthology, IEA based on COL1A2 (Hsa)
- col21a1.L: marker via orthology, IEA based on COL21A1 (Hsa)
- col21a1.S: marker via orthology, IEA based on COL21A1 (Hsa)
- col3a1.L: marker via orthology, IEA based on COL3A1 (Hsa)
- col3a1.S: marker via orthology, IEA based on COL3A1 (Hsa)
- col4a5.L: marker via orthology, IEA based on COL4A5 (Hsa)
- col4a5.S: marker via orthology, IEA based on COL4A5 (Hsa)
- col8a1.L: marker via orthology, IEA based on COL8A1 (Hsa)
- col8a1.S (collagen, type VIII, alpha 1 S homeolog): marker via orthology, IEA based on COL8A1 (Hsa)
- col9a1.L: marker via orthology, IEA based on COL9A1 (Hsa)
- creb1.L: implicated via orthology, IEA based on CREB1 (Hsa)
- creb1.S: implicated via orthology, IEA based on CREB1 (Hsa)
- cs.L: implicated via orthology, IEA based on CS (Hsa)
- cs.S: implicated via orthology, IEA based on CS (Hsa)
- csrp3.L: implicated via orthology, IEA based on CSRP3 (Hsa)
- ctf1.L: implicated via orthology, IEA based on CTF1 (Hsa)
- ctf1.S: implicated via orthology, IEA based on CTF1 (Hsa)
- cyp1a1.L: marker via orthology, IEA based on CYP1A1 (Hsa)
- cyp1a1.S: marker via orthology, IEA based on CYP1A1 (Hsa)
- des.2.L (desmin, gene 2 L homeolog): marker via orthology, IEA based on DES (Hsa)
- des.2.S: marker via orthology, IEA based on DES (Hsa)
- des.L: marker via orthology, IEA based on DES (Hsa)
- des.S (desmin, gene 1 S homeolog): marker via orthology, IEA based on DES (Hsa)
- dsg2.L: implicated via orthology, IEA based on DSG2 (Hsa)
- dsg2.S: implicated via orthology, IEA based on DSG2 (Hsa)
- dsp.L: implicated via orthology, IEA based on DSP (Hsa)
- dsp.S: implicated via orthology, IEA based on DSP (Hsa)
- ece1.L: marker via orthology, IEA based on ECE1 (Hsa)
- ece1.S: marker via orthology, IEA based on ECE1 (Hsa)
- edn1.L: marker via orthology, IEA based on EDN1 (Hsa)
- edn1.S: marker via orthology, IEA based on EDN1 (Hsa)
- egfr.L: implicated via orthology, IEA based on EGFR (Hsa)
- egfr.S: implicated via orthology, IEA based on EGFR (Hsa)
- emd.L: implicated via orthology, IEA based on EMD (Hsa)
- emd.S: implicated via orthology, IEA based on EMD (Hsa)
- erbb2.L: marker via orthology, IEA based on ERBB2 (Hsa)
- erbb2.S (erb-b2 receptor tyrosine kinase 2 S homeolog): marker via orthology, IEA based on ERBB2 (Hsa)
- eya4.L: implicated via orthology, IEA based on EYA4 (Hsa)
- fads2.L: marker via orthology, IEA based on FADS2 (Hsa)
- fads2.S: marker via orthology, IEA based on FADS2 (Hsa)
- fkrp.L: implicated via orthology, IEA based on FKRP (Hsa)
- flii.L: implicated via orthology, IEA based on FLII (Hsa)
- flii.S: implicated via orthology, IEA based on FLII (Hsa)
- gata5.L: implicated via orthology, IEA based on GATA5 (Hsa)
- gata5.S: implicated via orthology, IEA based on GATA5 (Hsa)
- gch1.L: marker via orthology, IEA based on GCH1 (Hsa)
- gch1.S (GTP cyclohydrolase 1 S homeolog): marker via orthology, IEA based on GCH1 (Hsa)
- gdf1.S: marker via orthology, IEA based on GDF1 (Hsa)
- get3.L: implicated via orthology, IEA based on GET3 (Hsa)
- get3.S: implicated via orthology, IEA based on GET3 (Hsa)
- gja1.L: marker via orthology, IEA based on GJA1 (Hsa)
- gja1.S: marker via orthology, IEA based on GJA1 (Hsa)
- gpx1.L: implicated via orthology, IEA based on GPX1 (Hsa)
- gpx1.S: implicated via orthology, IEA based on GPX1 (Hsa)
- hbegf.L: implicated via orthology, IEA based on HBEGF (Hsa)
- hbegf.S: implicated via orthology, IEA based on HBEGF (Hsa)
- hopx.L: marker via orthology, IEA based on HOPX (Hsa)
- hopx.S: marker via orthology, IEA based on HOPX (Hsa)
- igf1.L: implicated via orthology, IEA based on IGF1 (Hsa)
- igf1.S: implicated via orthology, IEA based on IGF1 (Hsa)
- il13ra2.L: marker via orthology, IEA based on IL13RA2 (Hsa)
- il13ra2.S: marker via orthology, IEA based on IL13RA2 (Hsa)
- irf4.L: marker via orthology, IEA based on IRF4 (Hsa)
- irf4.S: marker via orthology, IEA based on IRF4 (Hsa)
- irx5.L: marker via orthology, IEA based on IRX5 (Hsa)
- irx5.S: marker via orthology, IEA based on IRX5 (Hsa)
- isl1.L (ISL LIM homeobox 1 L homeolog): implicated via orthology, IEA based on ISL1 (Hsa)
- isl1.S: implicated via orthology, IEA based on ISL1 (Hsa)
- itpr1.L: implicated via orthology, IEA based on ITPR1 (Hsa)
- itpr1.S: implicated via orthology, IEA based on ITPR1 (Hsa)
- ldb3.L: implicated via orthology, IEA based on LDB3 (Hsa)
- ldb3.S: implicated via orthology, IEA based on LDB3 (Hsa)
- lepr.L: implicated via orthology, IEA based on LEPR (Hsa)
- lepr.S: implicated via orthology, IEA based on LEPR (Hsa)
- lmna.L: implicated via orthology, IEA based on LMNA (Hsa)
- lmna.S: implicated via orthology, IEA based on LMNA (Hsa)
- map3k7.L: marker via orthology, IEA based on MAP3K7 (Hsa)
- map3k7.S: marker via orthology, IEA based on MAP3K7 (Hsa)
- mef2a.L: implicated via orthology, IEA based on MEF2A (Hsa)
- mef2a.S: implicated via orthology, IEA based on MEF2A (Hsa)
- mmp1.L (matrix metallopeptidase 1 L homeolog): implicated via orthology, IEA based on MMP1 (Hsa) | marker via orthology, IEA based on MMP1 (Hsa)
- mmp1.S: marker via orthology, IEA based on MMP1 (Hsa) | implicated via orthology, IEA based on MMP1 (Hsa)
- mmp14.L: marker via orthology, IEA based on MMP14 (Hsa)
- mmp14.S: marker via orthology, IEA based on MMP14 (Hsa)
- mmp2.S: marker via orthology, IEA based on MMP2 (Hsa)
- mtpn.L: marker via orthology, IEA based on MTPN (Hsa)
- mtpn.S: marker via orthology, IEA based on MTPN (Hsa)
- myl2.L: implicated via orthology, IEA based on MYL2 (Hsa)
- myl2.S: implicated via orthology, IEA based on MYL2 (Hsa)
- myocd.L: marker via orthology, IEA based on MYOCD (Hsa)
- myocd.S: marker via orthology, IEA based on MYOCD (Hsa)
- myzap.L: implicated via orthology, IEA based on MYZAP (Hsa)
- myzap.S: implicated via orthology, IEA based on MYZAP (Hsa)
- nebl.L: implicated via orthology, IEA based on NEBL (Hsa)
- nebl.S: implicated via orthology, IEA based on NEBL (Hsa)
- nexn.L: implicated via orthology, IEA based on NEXN (Hsa)
- nexn.S: implicated via orthology, IEA based on NEXN (Hsa)
- nfatc4.L: implicated via orthology, IEA based on NFATC4 (Hsa)
- nfatc4.S: implicated via orthology, IEA based on NFATC4 (Hsa)
- nos2.L: marker via orthology, IEA based on NOS2 (Hsa)
- nos2.S (nitric oxide synthase 2 S homeolog): marker via orthology, IEA based on NOS2 (Hsa)
- nppa.L: marker via orthology, IEA based on NPPA (Hsa)
- nppa.S: marker via orthology, IEA based on NPPA (Hsa)
- nppb.L: marker via orthology, IEA based on NPPB (Hsa)
- nppb.S: marker via orthology, IEA based on NPPB (Hsa)
- nrap.L: implicated via orthology, IEA based on NRAP (Hsa)
- nrap.S: implicated via orthology, IEA based on NRAP (Hsa)
- obscn.L: marker via orthology, IEA based on OBSCN (Hsa)
- obscn.S: marker via orthology, IEA based on OBSCN (Hsa)
- pde9a.L: marker via orthology, IEA based on PDE9A (Hsa)
- pde9a.S: marker via orthology, IEA based on PDE9A (Hsa)
- popdc2.L: implicated via orthology, IEA based on POPDC2 (Hsa)
- popdc2.S (popeye domain cAMP effector 2 S homeolog): implicated via orthology, IEA based on POPDC2 (Hsa)
- ppp3r1.L: implicated via orthology, IEA based on PPP3R1 (Hsa)
- ppp3r1.S: implicated via orthology, IEA based on PPP3R1 (Hsa)
- prkca.L: implicated via orthology, IEA based on PRKCA (Hsa)
- prkca.S: implicated via orthology, IEA based on PRKCA (Hsa)
- prkcb.L: implicated via orthology, IEA based on PRKCB (Hsa)
- prkcb.S: implicated via orthology, IEA based on PRKCB (Hsa)
- ranbp1.L: marker via orthology, IEA based on RANBP1 (Hsa)
- ranbp1.S: marker via orthology, IEA based on RANBP1 (Hsa)
- rara.L: implicated via orthology, IEA based on RARA (Hsa)
- rara.S: implicated via orthology, IEA based on RARA (Hsa)
- rbfox1.L: marker via orthology, IEA based on RBFOX1 (Hsa)
- rbfox1.S: marker via orthology, IEA based on RBFOX1 (Hsa)
- rbm20.L: implicated via orthology, IEA based on RBM20 (Hsa)
- rbm20.S: implicated via orthology, IEA based on RBM20 (Hsa)
- rbp4.L: marker via orthology, IEA based on RBP4 (Hsa)
- rbp4.S: marker via orthology, IEA based on RBP4 (Hsa)
- rbpj.L: implicated via orthology, IEA based on RBPJ (Hsa)
- rbpj.S: implicated via orthology, IEA based on RBPJ (Hsa)
- rragc.L: implicated via orthology, IEA based on RRAGC (Hsa)
- rragc.S: implicated via orthology, IEA based on RRAGC (Hsa)
- sgcd.L: implicated via orthology, IEA based on SGCD (Hsa)
- sgcd.S: implicated via orthology, IEA based on SGCD (Hsa)
- sod2.L: implicated via orthology, IEA based on SOD2 (Hsa)
- sod2.S (superoxide dismutase 2 S homeolog): implicated via orthology, IEA based on SOD2 (Hsa)
- sp4.L: implicated via orthology, IEA based on SP4 (Hsa)
- sp4.S: implicated via orthology, IEA based on SP4 (Hsa)
- stk4.L: implicated via orthology, IEA based on STK4 (Hsa)
- stk4.S (serine/threonine kinase 4 S homeolog): implicated via orthology, IEA based on STK4 (Hsa)
- tafazzin.L: implicated via orthology, IEA based on TAFAZZIN (Hsa)
- tbx21.L: marker via orthology, IEA based on TBX21 (Hsa)
- tbx21.S: marker via orthology, IEA based on TBX21 (Hsa)
- tfap2a.L: marker via orthology, IEA based on TFAP2A (Hsa)
- tfap2a.S: marker via orthology, IEA based on TFAP2A (Hsa)
- tgfbr2.L: implicated via orthology, IEA based on TGFBR2 (Hsa)
- tgfbr2.S: implicated via orthology, IEA based on TGFBR2 (Hsa)
- tnf.L: marker via orthology, IEA based on TNF (Hsa)
- tnf.S: marker via orthology, IEA based on TNF (Hsa)
- tnni3.L: implicated via orthology, IEA based on TNNI3 (Hsa)
- tnni3.S: implicated via orthology, IEA based on TNNI3 (Hsa)
- tnni3k.L: implicated via orthology, IEA based on TNNI3K (Hsa)
- tnni3k.S: implicated via orthology, IEA based on TNNI3K (Hsa)
- tnnt2.L: implicated via orthology, IEA based on TNNT2 (Hsa)
- trdn.L: marker via orthology, IEA based on TRDN (Hsa)
- txn.L: marker via orthology, IEA based on TXN (Hsa)
- ube2i.L: marker via orthology, IEA based on UBE2I (Hsa)
- ube2i.S: marker via orthology, IEA based on UBE2I (Hsa)
- vcl.S (vinculin S homeolog): implicated via orthology, IEA based on VCL (Hsa)
- vezf1.L: implicated via orthology, IEA based on VEZF1 (Hsa)
- vezf1.S: implicated via orthology, IEA based on VEZF1 (Hsa)

Further genes annotated to more specific terms (51):
- mypn.S (myopalladin S homeolog)
- sdha.S (succinate dehydrogenase complex subunit A, flavoprotein (Fp) S homeolog)
- jph2.L (junctophilin 2 L homeolog)
- psen2.L (presenilin 2 L homeolog)
- slc25a4.S (solute carrier family 25 member 4 S homeolog)
- bag3.L (BAG cochaperone 3 L homeolog)
- prdm16.L (PR domain 16 L homeolog)
- trpc5.L (transient receptor potential cation channel, subfamily C, member 5 L homeolog)
- tpm1.S (tropomyosin 1 S homeolog)
- ppcs.L (phosphopantothenoylcysteine synthetase L homeolog)
- aifm1.L (apoptosis inducing factor, mitochondria associated 1 L homeolog)
- slc25a4.L (solute carrier family 25 member 4 L homeolog)
- raf1.S (Raf-1 proto-oncogene, serine/threonine kinase S homeolog)
- lama4.S (laminin subunit alpha 4 S homeolog)
- pln.S (phospholamban S homeolog)
- jph2.S (junctophilin 2 S homeolog)
- scn5a.L (sodium channel, voltage gated, type V alpha subunit L homeolog)
- tpm1.L (tropomyosin 1 L homeolog)
- trpc5.S (transient receptor potential cation channel, subfamily C, member 5 S homeolog)
- rpl3l.L (ribosomal protein L3 like L homeolog)
- tnnc1.L (troponin C1, slow skeletal and cardiac type L homeolog)
- fktn.S (fukutin S homeolog)
- bag5.S (BAG cochaperone 5 S homeolog)
- lmod2.S (leiomodin 2 S homeolog)
- pln.L (phospholamban L homeolog)
- prdm16.S (PR domain 16 S homeolog)
- mybpc3.S (myosin binding protein C3 S homeolog)
- myh6.S (myosin, heavy chain 6, cardiac muscle, alpha S homeolog)
- cryab.L (crystallin alpha B L homeolog)
- lama4.L (laminin subunit alpha 4 L homeolog)
- lmod2.L (leiomodin 2 L homeolog)
- mypn.L (myopalladin L homeolog)
- actn2.S (actinin alpha 2 S homeolog)
- sdha.L (succinate dehydrogenase complex subunit A, flavoprotein (Fp) L homeolog)
- cryab.S (crystallin alpha B S homeolog)
- mybpc3.L (myosin binding protein C3 L homeolog)
- raf1.L (Raf-1 proto-oncogene, serine/threonine kinase L homeolog)
- scn5a.S (sodium channel, voltage gated, type V alpha subunit S homeolog)
- tcap.L (titin-cap L homeolog)
- dnajc19.L (DnaJ heat shock protein family (Hsp40) member C19 L homeolog)
- psen2.S (presenilin 2 S homeolog)
- tnnc1.S (troponin C1, slow skeletal and cardiac typeS homeolog)
- bag3.S (BAG cochaperone 3 S homeolog)
- rpl3l.S (ribosomal protein L3 like S homeolog)
- actn2.L (actinin alpha 2 L homeolog)
- psen1.L (presenilin 1 L homeolog)
- myh6.L (myosin, heavy chain 6, cardiac muscle, alpha L homeolog)
- tcap.S (titin-cap S homeolog)
- bag5.L (BAG cochaperone 5 L homeolog)
- gatad1.L (GATA zinc finger domain containing 1 L homeolog)
- psen1.S (presenilin 1 S homeolog)
